Klippel-Trenaunay syndrome
Homo sapiens, DISEASES (Jensen lab), knowledge channel; confidence from 1 to 5

A syndrome that is characterized by large cutaneous hemangiomata with hypertrophy of the related bones and soft tissues.

Identifier: DOID:2926
Synonyms: ANGIOOSTEOHYPERTROPHIC SYNDROME; Angio Osteohypertrophy Syndrome; Angioosteohypertrophy Syndrome; Angioosteohypertrophy Syndromes; angio-osteohypertrophy syndromes; Congenital Dysplastic Angiopathies
Parent terms: is a syndrome; is a Angiomatosis

Genes annotated directly (1):
- PIK3CA (phosphatidylinositol-4,5-bisphosphate 3-kinase catalytic subunit alpha): confidence 5, MedlinePlus
